# intracellular protein transport

Organism: Homo sapiens
Source: Harmonizome dataset GO Biological Process Annotations 2015
Set type: biological process

The directed movement of proteins in a cell, including the movement of proteins between specific compartments or structures within a cell, such as organelles of a eukaryotic cell. (Gene Ontology, GO_0006886)

Genes (671):
MTX3 TSPO RAB6A DNAJC19 RPL37A CACNB1 TRAPPC8 GGA1 RPL39 KLC1 ATP1B1 RPL23 STXBP4 GFER AP3S1 RPS11 NFKBIA STX1A MAPK9 VPS35 RPS10 ING1 AP2M1 RAN SIL1
SERAC1 RABGEF1 TGFB1 RERE NKD2 PTCH1 IFNG OPRD1 TIMM9 ICMT RPS4Y1 TMCO6 RAB3A RHOB AKT2 SYTL4 MACF1 STAT3 APPBP2 CDK5 AKAP5 MICALL1 RPLP0 MLPH ATG4D
CDC37 MCM3AP AGAP3 RTP4 VIPAS39 SEC11A RAB7A RGPD2 AP3B2 TIMM23 AP1B1 RAB6C SRP72 SYK LMAN1 DAG1 YWHAB RPS25 LMNA TAP1 SEC24B FIS1 RAB21 SURF4 AIP
DDOST BCAP29 AP4M1 VAMP4 RPS21 GOLGA4 RAB9B PEX19 SDCBP AP1S1 ATG4A ADORA1 RILPL1 GGA2 TIMM17B UBA52 STX6 ACD SYNGR1 BSG KPNB1 AKAP6 RAB22A SSR2 SEC11C
RGPD4 TMED9 CHCHD4 TRPS1 SEC24D CLTC TSC2 STON2 RAB11B TGFB2 RAB8B TIMM13 YWHAH RPL31 DUSP16 HERC2 RPL26 PPP3CA PEX10 EHD1 RAB33A NAPA PAN3 TESC TOMM22
STX16 VPS25 SPTBN1 RAB19 RPL3L XPO7 RAMP3 RABL3 RANGRF RAB33B STX5 RAB27A RGPD8 HSP90AA1 SORL1 IFT22 RHOD ABRA ATG3 RAB4A AP2A2 BBS2 BECN1 RPS20 GDAP1
RPLP1 ATG4B MYO7A PEX12 NUP42 RAB1B CD74 BCL6 SNX1 MYO6 GCC1 TIMM8A ZDHHC3 TNF RPL38 SNX33 AP3D1 NDUFA13 ATG4C VPS26C RANBP17 GSK3B TOMM20 RAB5A COPB1
RTN2 NSF RPS23 AGT NPM1 STAP1 NUP214 RASEF RPAIN SRP68 VAMP2 MAPK1 NLGN1 RPL37 RAB1A ERP29 RPL18A SLC25A6 RAB38 STAM2 TOB1 RPS14 TRAK1 RPS24 MFF
CHMP4A VTI1B SYNRG HSPA9 GAS6 TGFBRAP1 TIMM21 PPP1R10 STX4 PRKCI VCP SEC61G CSE1L OPTN CBLB RBM22 TOMM7 RAB31 CLIP1 RPL11 JUN SCG5 PML ATP10A SMURF1
TIMM10 AP1M1 GRPEL1 FYB1 PACS1 NOP58 TXNIP RAB2A NUTF2 JAK3 AP3M1 NUP93 SEC62 IPO13 RPS28 TIMM10B RPL9 GCKR STX3 KATNB1 ZFAND6 YWHAG ARL6 VPS41 RAB2B
RPH3AL PTTG1IP STX10 EIF2D SRPRA RIMS1 PGAP1 ARFGAP3 RAB32 KIF13A RPS7 MGARP COPZ2 RPS3 CHML MTERF4 RPL18 IPO7 TOMM40 SPCS2 RAB11A SYTL3 VPS16 MYL12A OGA
TCF7L2 ATP10B SYTL1 RPLP2 PKD1 ZP3 RGPD1 GRPEL2 CCHCR1 CALR BLZF1 SNX8 RAB36 SYTL5 NUP155 SPRN RTP3 RAB43 HID1 RAB10 TRNT1 IPO8 PIK3R1 KDELR2 RPS19
DNAJC27 CLTCL1 CLTA RFFL VPS13C TIMM8B AP1S3 STX1B CHP1 SRP19 PEX26 SLU7 IPO11 RAB40B COPA RGPD3 ARCN1 TAP2 ANK3 MT3 KPNA4 RAB17 CEP57 COG3 CFL1
TIMM44 VPS39 MYADM ZFAND2B RPL12 KPNA3 SIX2 GGA3 KPNA1 GOLGA1 HTT WFS1 DERL1 NAPB COPZ1 RPL7A PMPCB SNF8 RPL13A STRADA NCKIPSD VPS13A TRIP11 AP2A1 GCC2
TOM1L1 RAB39A RAB3GAP2 AP5M1 RPS9 TIMM22 SCARB2 ANK1 RAB24 MYRIP RPL3 RPL15 TRAM1 HPS4 XPO1 KDELR1 TMED2 RAB8A NCF1 ASPSCR1 VPS13D GPIHBP1 AHCYL1 DRD1 RPS18
SSR3 TOMM6 SYTL2 PHIP NAGPA TGFB3 STX18 IFT27 SNUPN JAK2 XPOT STYX PEX16 VAMP7 SYS1 VTI1A USO1 NAPG STX2 VPS26B PEX14 BBS1 TAOK2 STX7 SYNGR2
GIPC1 ARL6IP1 CLTB EIF5A IPO5 RPS8 RPL4 RAB14 RPL27 TIMM50 ZFYVE16 GABARAP RPL10A KRT18 RPL22 TNPO1 SNX17 STX12 SEC23B RAB40A MYO1C NXT1 SEC13 HES1 SNX6
PAM16 SNX15 PIP5K1A RAB30 MTX2 RFTN1 COPG1 TLK1 HOMER3 PRICKLE1 RAB40C RPL26L1 DYNLT1 PRKG2 COG7 IPO4 HDAC6 AP1G1 KPNA2 RAMP2 RPL6 TPR INPP5K VAMP3 PEX5L
ARFRP1 PDIA3 XPO5 AP4B1 RAB39B AKAP12 NGFR SEC63 RPL35 CHMP4B EGR2 RPS3A RAB15 HGS RAB25 GOLGA7 SNX18 IPO9 SEC61B PMPCA RPL30 PDE2A RAB3C FGF9 RPL14
TIMM17A KCNIP3 PDCD6 PALM CTSA SSR4 SRPRB YWHAQ RAB35 VPS29 RPL36A FBXO7 SAR1A REEP2 PICK1 RAB37 RPL28 VPS26A RPSA RPL23A CHM RABL2B KPNA6 RAB3D PEX3
POLA2 RAB6B SAR1B RAB18 RPL35A SRP14 AMN UNC93B1 SPCS1 RPL8 SNAPIN RPS15A SPCS3 SLC11A1 COG2 APBA1 AP3B1 PARD3 RPL19 BCAP31 AP1S2 SRP9 RAB5C EHD3 RPL21
AP2S1 HIKESHI VPS45 RPL10 STX11 RAB20 AKR1C3 ERBIN TOMM34 AP1M2 RPS5 BMAL1 GRIK2 ANK2 TRAK2 SNX27 MTX1 ZFYVE9 RABL2A RPL32 RAB27B SNX2 RANBP2 SEC24C IFIT1
PEX2 SEC24A BID PEX6 RPGR SRP54 ZP2 SELENOS RPS15 VPS18 RAB4B TOMM20L ITGB1 OS9 RPS29 RAB34 VAMP5 SNX16 TNPO3 AP3S2 RIMS2 RAMP1 SSR1 RPS12 RAB3B
POFUT3 SNX13 SNX11 SNX5 RAB9A ATP10D RPS4X VPS11 ARHGEF2 EGF TOM1 RAB13 RILPL2 BCL3 STX19 HSPA4 NEDD4 SNX9 TSNARE1 STX17 VPS28 RPL27A MFN2 TP53 RPN1
RPL41 RAB3IP TNPO2 LTBP2 TOMM70 GOSR2 C2CD5 RAB42 STRADB NUP54 RPS16 RAB12 CD24 KPNA7 RPL29 RPS6 PEX1 PEX5 RPL36 SEC61A1 AP3M2 DNLZ AP4E1 CTTN ANXA2
SIX3 KPNA5 RPL24 DERL2 SEC23IP YWHAZ KIF13B RPS27A PEX7 AKT1 TOM1L2 LONP2 RPL13 COPB2 F2R TMED10 TOMM5 RPL5 SYNDIG1 AP1G2 RASSF9 RAB40AL RAB5B STX8 COPG2
RAB41 RPL7 STAM RAB26 YWHAE XPO6 SAMM50 RPL34 RPS13 RPS27 RPN2 GOLPH3 SEC23A RPS2 RPH3A PIK3R4 RPS17 PACS2 ARFIP1 OR1D2 AP2B1

Link: http://amigo.geneontology.org/amigo/term/GO:0006886
